Gene list: Abetalipoproteinemia
Species: Homo sapiens
Database: Enrichr library Rare Diseases GeneRIF Gene Lists
Set type: genes associated with a disease
Resource: https://www.ncbi.nlm.nih.gov/gene/about-generif

Genes (9):
- VPS13A (vacuolar protein sorting 13 homolog A)
- APOB (apolipoprotein B)
- CD1A (CD1a molecule)
- PANK2 (pantothenate kinase 2)
- LDLR (low density lipoprotein receptor)
- FABP1 (fatty acid binding protein 1)
- FABP2 (fatty acid binding protein 2)
- SAR1B (secretion associated Ras related GTPase 1B)
- MTTP (microsomal triglyceride transfer protein)
